GOBP_RESPONSE_TO_GRAVITY
Homo sapiens, MSigDB 2026.2.Hs, GO biological process

response to gravity

Exact source: GO:0009629

Members (6):
- BGLAP (bone gamma-carboxyglutamate protein)
- FOS (Fos proto-oncogene, AP-1 transcription factor subunit)
- GHR (growth hormone receptor)
- KRAS (KRas proto-oncogene, GTPase)
- MSTN (myostatin)
- STX1A (syntaxin 1A)
